Organism: Mus musculus
Source: miEAA, miRTarBase mature

microRNAs (1):
mmu-miR-7b-5p

microRNA set: Pdpr
